Organism: Homo sapiens
Source: Gene Ontology annotations
Aspect: biological process
Evidence codes: IDA direct assay; IEA electronic annotation

Genes annotated directly (2):
- SLC19A1 (solute carrier family 19 member 1): involved in, IDA PMID:22554803; IEA
- SLC46A1 (solute carrier family 46 member 1): involved in, IEA

GO term: methotrexate transport
The directed movement of methotrexate, 4-amino-10-methylformic acid, into, out of or within a cell, or between cells, by means of some agent such as a transporter or pore. Methotrexate is a folic acid analogue and a potent competitive inhibitor of dihydrofolate reductase.
Identifier: GO:0051958
Parent terms: is a dicarboxylic acid transport; is a nitrogen compound transport
